Gene set: nucleotide kinase activity (GO:0019201)
Species: Caenorhabditis elegans
Database: WormEnrichr library GO Molecular Function GeneRIF Predicted zscore
Set type: genes predicted for the term from their co-expression with genes already linked to it

Genes (200):
unc-51 wdfy-3 T04C9.1 trp-2 F10E7.9 spc-1 unc-16 tol-1 vab-1 unc-34 madd-4 unc-77 nrx-1 tpa-1 phkb-1 mapk-15 ten-1 hecd-1 unc-9 unc-104 tbc-8 rbc-1 nhl-2 tyra-3 lrk-1
rga-9 rimb-1 twk-2 tbc-17 lin-59 mgl-3 sipa-1 lrp-2 F28E10.1 rgs-6 unc-11 max-1 ckr-2 Y75B8A.13 mig-39 Y106G6G.2 unc-7 slo-1 gpr-158 glr-1 unc-31 madd-2 unc-103 jnk-1 lfi-1
lgc-39 Y39G10AR.11 nlr-1 mrck-1 camt-1 gogo-1 mfsd-6 arcp-1 pitp-1 syg-1 Y50D7A.8 plx-1 gpb-1 lad-2 magi-1 F07C6.4 unc-36 zfh-2 che-12 mpz-1 ida-1 lev-10 hpo-11 T28D6.5 marc-5
ZK287.1 rpi-2 Y43F8C.3 unc-33 nep-11 K09F5.6 rbc-2 vab-10 zfp-1 jph-1 K05F1.6 bris-1 F32B5.7 vps-50 grk-2 Y54G2A.26 bug-1 let-526 jip-1 gfrl-1 plc-1 osm-1 trk-1 unc-53 gbb-2
unc-14 W03G11.4 cfi-1 unc-80 dmsr-8 plx-2 olrn-1 syd-1 daf-5 unc-73 rpm-1 cdh-1 egl-19 exp-2 klp-4 egl-4 rhgf-1 ilcr-1 che-3 pqn-87 unc-70 qui-1 unc-13 dgk-1 ubc-17
gbb-1 R04E5.8 cha-1 pac-1 apa-2 exc-7 lin-14 dkf-2 mca-3 C03H5.6 unc-10 cpna-5 B0198.3 F54G2.1 zoo-1 pde-1 F28C1.3 set-16 ptp-3 H10E21.5 aex-3 ptp-1 dgk-3 sad-1 frm-3
unc-26 T28D6.4 Y64G10A.7 akap-1 frm-8 dyn-1 daf-2 F54C8.6 egl-2 unc-41 jac-1 lst-6 pis-1 kcnl-1 nca-2 zag-1 sax-7 tub-2 sel-2 egl-10 cbp-1 unc-18 Y73F8A.5 sma-9 rbf-1
unc-44 clh-2 apt-9 abts-3 ssl-1 toe-4 fmi-1 pde-4 hda-4 H11E01.3 fmil-1 egl-8 twk-39 cla-1 kcnl-3 dip-2 unc-2 dop-5 dgk-5 daf-4 par-1 unc-79 glc-3 gei-8 mig-38
